Disease: aortic valve disease 2
Species: Drosophila melanogaster
Database: Alliance of Genome Resources disease annotations
Description: A bicuspid aortic valve disease that has material basis in heterozygous mutation in the SMAD6 gene on chromosome 15q22.
Identifier: DOID:0080334
Synonyms: AOVD2; bicommissural aortic valve
Parent terms: is a autosomal dominant disease; is a bicuspid aortic valve disease
Evidence codes: IEA electronic annotation

Associated genes (3):
- Dad (Daughters against dpp): implicated via orthology, IEA based on SMAD6 (Hsa)
- Lam (Lamin): marker via orthology, IEA based on LMNA (Hsa)
- LamC (Lamin C): marker via orthology, IEA based on LMNA (Hsa)
